microRNA set: cellular response to trichostatin A (GO:0035984)
Species: Mus musculus
Database: miEAA, GO Annotations indirect mature

microRNAs (20):
mmu-miR-106a-5p mmu-miR-106b-5p mmu-miR-1192 mmu-miR-137-3p mmu-miR-17-5p mmu-miR-20a-5p mmu-miR-20b-5p mmu-miR-214-3p mmu-miR-223-3p mmu-miR-24-3p mmu-miR-26a-5p mmu-miR-27b-3p mmu-miR-301b-3p mmu-miR-327 mmu-miR-340-5p mmu-miR-495-3p mmu-miR-5101 mmu-miR-9-5p mmu-miR-92a-3p mmu-miR-93-5p
